Organism: Mus musculus
Source: DoRothEA, low-confidence levels D and E
Confidence scale: A (highest, curated) to E (lowest, predicted from motifs or co-expression)

Confidence E, negative mode of regulation (1):
Runx1

Confidence E, positive mode of regulation (1003):
1700016H13Rik, 1700025G04Rik, 5430401F13Rik, Aacs, Aard, Aasdhppt, Aass, Abca8b, Abcb7, Abhd11, Abhd5, Abr, Acacb, Acot11, Acox2, Acox3, Acrbp, Acsl6, Adam11, Adam17, Adam22, Adam28, Adamts18, Adamtsl2, Adar,
Adcy2, Adgra3, Adgrf1, Adgrg1, Adgrg4, Adh1, Aff1, Agmo, Agpat1, Agtr1a, Agtr1b, Ahctf1, Aifm2, Ajap1, Ak4, Akr1d1, Aktip, Aldh18a1, Aldh1a1, Aldh1a7, Aldh1l1, Aldh3a1, Aldh4a1, Aldh7a1, Alg8,
Alkbh8, Amigo1, Amot, Angptl1, Ank2, Ankrd33b, Ankrd9, Antxr2, Anxa8, Apba3, Apbb2, Apcdd1, Aqp9, Arhgap10, Arhgap12, Arhgap22, Arhgef25, Arhgef26, Arhgef28, Arhgef9, Arl13a, Armcx5, Arpc5l, Art3, Aspa,
Asph, Atf6, Atmin, Atp1a2, Atp23, Atp2b4, Atp2c2, Atp6v0e, Atp8a1, Atp8b3, B3galt2, B3gnt5, B4galt3, B4gat1, Batf, Batf3, Bbs2, Bbs9, Bckdhb, Bcl7a, Bdh2, Bend5, Bex4, Bex6, Bhlhe41,
Bhmt2, Bicral, Bmpr1b, Brd4, Brwd1, Bspry, Btc, Btnl9, Bysl, Bzw2, C130074G19Rik, C1qtnf3, C1qtnf7, Ca11, Ca6, Cab39l, Cacna1h, Calcr, Cald1, Camk2g, Camta1, Cap2, Caps2, Carf, Casq2,
Cav1, Cavin2, Cc2d2a, Ccbe1, Ccdc126, Ccdc158, Ccdc171, Ccdc30, Ccdc47, Ccdc80, Ccdc82, Ccnb1ip1, Ccng2, Ccpg1, Cd96, Cdh13, Cdh2, Cdk16, Cdkl5, Cdkn1c, Cdnf, Cdon, Celf1, Celf2, Cep192,
Cep350, Cep76, Cers3, Ces1b, Ces1c, Ces1d, Ces1g, Ces1h, Cfl2, Chd2, Chd6, Chi3l1, Chn1, Chn2, Chpt1, Ciart, Cipc, Clgn, Clic1, Clip3, Cnksr2, Cnot10, Cnst, Cntn1, Cntnap3,
Coasy, Cobll1, Col12a1, Col15a1, Col4a5, Col4a6, Col6a6, Col8a1, Colq, Commd1, Commd1b, Coq7, Cox7a1, Cplx4, Cpm, Creld1, Crtap, Cry2, Cryba4, Cs, Csf3r, Csl, Csnk1g2, Ctdsp2, Ctnna2,
Ctnna3, Ctps1, Ctps2, Ctsf, Ctso, Cttnbp2, Cxcl17, Cxcl9, Cybb, Cybrd1, Cyfip2, Cyp20a1, Cyp2e1, Cyp2r1, Cyp3a11, Cyp3a13, Cyp3a16, Cyp3a25, Cyp3a41a, Cyp3a41b, Cyp3a44, Cyp3a57, Cyp3a59, Cys1, Dbp,
Dcbld2, Dclk2, Ddx42, Defb15, Defb22, Defb34, Dennd11, Dennd2d, Depp1, Dgcr8, Dgkg, Dhrs9, Dhx35, Dhx37, Dicer1, Dio2, Dip2c, Dixdc1, Dkk3, Dlg2, Dlk1, Dlx3, Dmd, Dmgdh, Dnaaf9,
Dnah17, Dnajb9, Dnajc9, Dock2, Dop1a, Dpm1, Dpp6, Dpp8, Dse, Dstn, Dusp14, Dync1i1, Dyrk1a, Eaf2, Ear1, Ear10, Ear14, Ear2, Ear6, Eci2, Eci3, Ecpas, Edem2, Eef1e1, Eef2,
Eef2k, Egfr, Ehbp1, Ehd1, Eid1, Eif2b1, Eif4e3, Eif5a, Elmo2, Elp1, Emc1, Emilin3, Eml5, Emsy, Enox1, Ep300, Epdr1, Epha4, Epha7, Ephx1, Epm2a, Ergic1, Erich5, Etv4, Evc,
F11, Fam117a, Fam149a, Fam227b, Fam47e, Fam76a, Fam8a1, Fanci, Farsa, Fat3, Fat4, Fbxl22, Fbxo15, Fbxo28, Fbxo3, Fbxo32, Fbxo36, Fbxo46, Fgf12, Fgf21, Fgl1, Fhl1, Fkbp1a, Fkbp9, Flnb,
Fn3k, Fndc4, Folh1, Foxj2, Foxl2, Foxo1, Foxp2, Foxred2, Frmd3, Frzb, Fscn1, Fut1, Fxyd1, Fxyd6, Fzd7, Gabrb3, Gabrr2, Galm, Gatm, Gch1, Gckr, Gdf10, Get1, Ghr, Glg1,
Gli3, Glrb, Gnb1, Gnpnat1, Golga5, Golgb1, Gpam, Gpc4, Gpd1l, Gpld1, Gpm6a, Gprasp1, Gprasp2, Gramd2b, Greb1, Grhl2, Grik2, Gsdmc, Gsdmc2, Gsdmc3, Gsdmc4, Gstm5, Gusb, H2-Ab1, H2ac25,
H2az2, Hddc2, Hdgf, Hecw2, Hemgn, Hipk3, Hltf, Hmbox1, Hmgb4, Hmgcr, Hmgn3, Hnrnpa3, Hoga1, Homer2, Hook2, Hps4, Hps6, Hrk, Hs3st5, Hsd17b1, Hspa2, Hykk, Hyou1, Ica1l, Ifi204,
Ifi205, Ifi211, Ift52, Il11ra1, Il11ra2, Il6ra, Iqck, Irak3, Irf2bp1, Isg20, Itm2b, Itprid1, Iyd, Jakmip3, Jam2, Jdp2, Jmjd1c, Jmy, Kank1, Kank2, Kat6b, Kbtbd6, Kbtbd7, Kcnb1, Kcne3,
Kcnj1, Kcnma1, Kcnmb1, Kcnmb2, Kcnn4, Kctd16, Kel, Kif1a, Kif3a, Klf12, Klhdc2, Klhdc4, Klhdc9, Klhl7, Kmt2e, Kpna7, Ky, L3mbtl4, Lamp5, Lancl1, Lars2, Lca5l, Ldb3, Ldhd, Lgalsl,
Lgsn, Lifr, Lig4, Lipg, Lipm, Lmnb1, Lmnb2, Lmo3, Lmod1, Lmod3, Lmtk3, Lonp2, Lonrf1, Lonrf3, Lrig3, Lrrc23, Lrrc31, Lrrc49, Lrrc59, Lrrk2, Lrrn3, Lrsam1, Lsm12, Lsmem2, Ltv1,
Lxn, Lypla2, Lyrm9, Lyst, Lztfl1, M1ap, Macf1, Maco1, Macrod2, Mael, Magee1, Magi2, Magoh, Malrd1, Mamdc2, Maml3, Map3k11, Map3k2, Map3k7, Map3k8, Map6, Map7d3, Mapk10, Mapk4, Mapkapk2,
Marchf7, Mcl1, Mcm5, Mcmbp, Mctp1, Mcur1, Med30, Mef2a, Meis1, Meis2, Mff, Mgst1, Mia2, Mitf, Mknk2, Mks1, Mms19, Mndal, Mocs3, Mospd3, Mpdz, Mpg, Mpp2, Mrc2, Mro,
Mroh8, Mrpl50, Mrpl54, Ms4a6b, Ms4a6c, Ms4a6d, Mtcl1, Mtfp1, Mttp, Muc15, Mybphl, Mydgf, Myh11, Myo1a, Myrip, Naa60, Nans, Nav2, Nbea, Ncor1, Nde1, Ndp, Ndrg2, Ndst3, Ndufb3,
Necab1, Nectin4, Negr1, Neu1, Nexn, Nf1, Nfia, Nfil3, Nfix, Ngdn, Ngef, Niban1, Nif3l1, Ninj2, Nit1, Nkain2, Nlrc4, Nmnat3, Nolc1, Nop58, Npas2, Nptx1, Nr1d2, Nr3c1, Nr3c2,
Nrap, Nrep, Nrip1, Nrk, Nrxn1, Nt5c2, Nt5dc3, Ntmt1, Ntn4, Nubp1, Nup35, Nutf2, Nutf2-ps1, Nxph3, Obsl1, Ogdh, Ogt, Olfml2a, Omd, Opalin, Or10ag2, Or10ag54, Or10ag55, Or10ag56, Or10ag57,
Or10g7, Or10g9, Or10g9b, Or13c9, Or2a20, Or2a51, Or2a57, Or2f1, Or2f1b, Or2f2, Or2l5, Or5ak23, Or5ak24, Or5ak25, Or5m3, Or5m3b, Oscp1, Oser1, Otor, Otud6b, Oxct1, Oxr1, Pak1, Pak3, Palmd,
Pard3b, Parp2, Patj, Pbld1, Pbld2, Pbp2, Pbx1, Pcdh10, Pcdha5, Pdgfc, Pdlim5, Pdzrn3, Pdzrn4, Pecr, Per1, Per2, Per3, Pex19, Pfas, Pgap6, Pgm5, Pgr, Pgrmc1, Phactr3, Phf10,
Phf20l1, Pik3c2a, Pik3r1, Pip4k2b, Pipox, Pitpnm1, Pitpnm3, Pkd1l2, Pkd2, Pkm, Plaat5, Plac1, Plcb4, Plcxd2, Plekha5, Plekhb2, Plekhj1, Plk4, Pln, Pnp, Pnp2, Pnpla1, Poc1a, Poli, Polr1b,
Polr3d, Pomp, Postn, Pou2af3, Pou2f1, Pou5f1, Ppfia1, Ppfibp1, Ppm1a, Ppm1l, Ppp1cb, Ppp1cc, Ppp1r12a, Ppp1r12b, Ppp1r13b, Ppp1r14b, Ppp1r9a, Ppp2r1b, Ppp2r2b, Ppp6c, Preb, Prex2, Prima1, Prkacb, Prkg1,
Prkn, Prlr, Prnp, Procr, Prps2, Psmb5, Psmc2, Ptch1, Ptk2b, Ptpn13, Ptpn20, Pwp2, Pycr1, Qprt, Qrfpr, Qrfprl, R3hdm4, Rab3a, Rab40b, Rabgap1, Rabgap1l, Rabgef1, Rad51d, Radil, Ralgds,
Rangap1, Rapgef2, Rarb, Rasef, Rbbp7, Rbfox1, Rbfox2, Rbm24, Rbm43, Rcan2, Reep1, Rerg, Rev1, Rgn, Rgs18, Rgs5, Rgs7bp, Rhbdf1, Rhd, Rimklb, Riok3, Ripk4, Rnase2a, Rnase2b, Rnf150,
Rnf180, Rnf19a, Rpe, Rpl21, Rpl23, Rpl3, Rragb, Rrbp1, Rsu1, Rxrb, Ryr2, Ryr3, Sac3d1, Sack1g, Sall2, Satb1, Saxo6, Scn1a, Scn2a, Scn7a, Sdc2, Sdhaf1, Sec16b, Sec61a1, Sec62,
Selenbp1, Selenbp2, Selenop, Sema3b, Serp1, Serpinb6a, Serpinb6b, Serpinb6c, Serpinb6d, Serpinb6e, Serpinh1, Sf3a2, Sgf29, Sh3bgrl3, Sh3d19, Sh3gl2, Sh3kbp1, Shank2, Shc4, Shld2, Shmt2, Siae, Sipa1l1, Sir2l1, Slc12a3,
Slc16a12, Slc16a2, Slc17a2, Slc20a2, Slc23a1, Slc24a1, Slc24a5, Slc25a19, Slc25a24, Slc25a4, Slc30a9, Slc35c1, Slc36a1, Slc36a4, Slc38a9, Slc4a4, Slc4a8, Slc50a1, Slc52a2, Slc6a9, Slit2, Slitrk1, Slu7, Smap2, Smarcad1,
Smim10l2a, Smtnl2, Snapc1, Snapc1l, Sncb, Sorbs2, Sort1, Sox13, Sox5, Sox6, Spata6, Spata7, Spef2, Spib, Srsf11, Sspn, St6galnac4, Stambpl1, Stk17b, Stmn1, Stx7, Styk1, Sumo2, Sun1, Supv3l1,
Svil, Sybu, Sympk, Syncrip, Syne1, Syne2, Synm, Syt1, Syt2, Syt7, Syt9, Tacr2, Taf13, Tafa5, Tagap, Tagap1, Tars1, Tbc1d4, Tbccd1, Tcea3, Tcf21, Tctn2, Tead4, Tecrl, Tef,
Tenm1, Tent5b, Tet2, Tex47, Tfdp2, Tfeb, Thbs1, Thra, Thrb, Timm44, Tjp2, Tk1, Tlcd3a, Tln2, Tlnrd1, Tm4sf4, Tm6sf1, Tm9sf3, Tmem150b, Tmem150c, Tmem185a, Tmem208, Tmem220, Tmem237, Tmem252,
Tmem33, Tmem38a, Tmem47, Tmod3, Tnc, Tnfrsf19, Tnip2, Tnni3k, Tnrc18, Tnrc6a, Tnrc6c, Tns1, Tns4, Top1, Tph2, Trak1, Trdn, Treml4, Trib1, Trim2, Trim45, Trim50, Trim75, Trpc1, Trpc4,
Trpm8, Tspan31, Tspyl1, Ttc21b, Ttc8, Tub, Tut7, Txndc15, Txndc16, Tymp, Uaca, Uap1, Uba6, Ube2s, Ublcp1, Ubqln1, Ubr4, Ubxn10, Ubxn4, Ugt2a2, Umad1, Unc80, Usb1, Usp29, Usp3,
Usp30, Usp33, Usp54, Vamp2, Vav3, Vdac1, Vim, Vipr1, Virma, Vit, Vkorc1l1, Vnn1, Vps35l, Vwa3a, Wapl, Wdr4, Wdr81, Wee1, Wnk2, Wnt16, Wrn, Yipf7, Zbed3, Zbtb10, Zbtb33,
Zbtb4, Zbtb44, Zbtb7a, Zbtb8a, Zc3h6, Zcchc2, Zcwpw2, Zdhhc1, Zdhhc14, Zfp189, Zfp395, Zfp449, Zfp451, Zfp521, Zfp641, Zfp654, Zfp706, Zfp711, Zfp839, Zfp9, Zfr, Zhx3, Znfx1, Znrf3, Zranb1,
Zscan18, Zswim5, Zyg11b

Transcription factor: Hlf (HLF transcription factor, PAR bZIP family)
